peptidase activity
Xenopus laevis, Gene Ontology annotations

Catalysis of the hydrolysis of a peptide bond. A peptide bond is a covalent bond formed when the carbon atom from the carboxyl group of one amino acid shares electrons with the nitrogen atom from the amino group of a second amino acid.

Identifier: GO:0008233
Synonyms: hydrolase, acting on peptide bonds; peptide hydrolase activity; protease activity
Parent terms: is a hydrolase activity; is a catalytic activity, acting on a protein
Child terms with annotated genes: endopeptidase activity (363); ATP-dependent peptidase activity (9); cysteine-type peptidase activity (206); serine-type peptidase activity (152); metallopeptidase activity (211); exopeptidase activity (93); omega peptidase activity (14); ubiquitin-like protein peptidase activity (122); aspartic-type peptidase activity (25); threonine-type peptidase activity (18)
Aspect: molecular function
Further genes annotated only to more specific terms: 543
Evidence codes: IEA electronic annotation

Genes annotated directly: enables, IEA (82):
amz2.L, anpep.L, anpep.S, blmh.L, blmh.S, brcc3.L, capn1.L, capn10l.L, capn11.L, capn11.S, capn12.L, capn13.L, capn13.S, capn15.L, capn15.S, capn2.L, capn2.S, capn3.L, capn5.L, capn5.S, capn7.L, capn8.2.L, capn8.3.L, capn8.4.L, capn8.5.L,
capn8.L, capn9.L, capn9.S, cops5.L, cops5.S, cops6.S, desi1.L, desi1.S, desi2.L, desi2.S, desi2l.L, dhh.S, eif3f.S, eif3h.L, eif3h.S, enpep.L, enpep.S, htra2.S, ihh.L, lgmn.L, lgmn.S, lvrn.L, mmp11.L, mmp11.S, mmp2.S,
mpnd.S, mysm1.L, pcsk2.L, pcsk2.S, pepd.L, pepd.S, pigk.S, prep.L, prep.S, prepl.L, prpf8.S, prtn3.L, prtn3.S, psmb5.L, psmb5.S, psmd14.S, psmd7.L, psmd7.S, rhbdd1.L, sec11a.L, sec11a.S, sec11c.L, sec11c.S, shh.S, spcs2.L,
spcs2.S, stambp.L, stambp.S, stambpl1.L, stambpl1.S, XB5844015.L, zmpste24.L
